# long QT syndrome 15

Organism: Saccharomyces cerevisiae S288C
Source: Alliance of Genome Resources disease annotations
Evidence codes: IEA electronic annotation

A long QT syndrome that has material basis in dominant inheritance of mutation in the CALM2 gene on chromosome 2p21.

Associated genes (1):
- CMD1 (calmodulin): implicated via orthology, IEA based on CALM2 (Hsa)

Identifier: DOID:0110656
Synonyms: LQT15
Parent terms: is a autosomal dominant disease; is a long QT syndrome
